Organism: Homo sapiens
Source: GTRD 20.06 (part 2 of 3)
Method: at least one ChIP-seq meta-cluster of the factor in the promoter, -1000 to +100 bp from the transcription start site

Bound genes, continued:
ENSG00000256594 ENSG00000256632 ENSG00000256646 ENSG00000256826 ENSG00000256861 ENSG00000256925 ENSG00000256950 ENSG00000256966 ENSG00000257052 ENSG00000257135 ENSG00000257155 ENSG00000257287 ENSG00000257303 ENSG00000257327 ENSG00000257355 ENSG00000257433 ENSG00000257512 ENSG00000257800 ENSG00000257808 ENSG00000257878 ENSG00000257921 ENSG00000258017 ENSG00000258186 ENSG00000258256 ENSG00000258285
ENSG00000258311 ENSG00000258325 ENSG00000258384 ENSG00000258404 ENSG00000258504 ENSG00000258539 ENSG00000258620 ENSG00000258623 ENSG00000258653 ENSG00000258665 ENSG00000258674 ENSG00000258704 ENSG00000258728 ENSG00000258790 ENSG00000258924 ENSG00000258957 ENSG00000258982 ENSG00000258999 ENSG00000259053 ENSG00000259066 ENSG00000259080 ENSG00000259164 ENSG00000259235 ENSG00000259347 ENSG00000259349
ENSG00000259409 ENSG00000259424 ENSG00000259474 ENSG00000259522 ENSG00000259579 ENSG00000259595 ENSG00000259641 ENSG00000259709 ENSG00000259738 ENSG00000259784 ENSG00000259827 ENSG00000259867 ENSG00000259943 ENSG00000260018 ENSG00000260093 ENSG00000260156 ENSG00000260170 ENSG00000260213 ENSG00000260219 ENSG00000260285 ENSG00000260342 ENSG00000260352 ENSG00000260420 ENSG00000260430 ENSG00000260475
ENSG00000260498 ENSG00000260537 ENSG00000260608 ENSG00000260702 ENSG00000260714 ENSG00000260729 ENSG00000260742 ENSG00000260851 ENSG00000260927 ENSG00000261054 ENSG00000261067 ENSG00000261071 ENSG00000261147 ENSG00000261431 ENSG00000261439 ENSG00000261459 ENSG00000261514 ENSG00000261553 ENSG00000261832 ENSG00000262001 ENSG00000262099 ENSG00000262304 ENSG00000262481 ENSG00000262660 ENSG00000262728
ENSG00000262772 ENSG00000262879 ENSG00000263063 ENSG00000263293 ENSG00000263307 ENSG00000263370 ENSG00000263934 ENSG00000264057 ENSG00000264070 ENSG00000264187 ENSG00000264300 ENSG00000264404 ENSG00000264488 ENSG00000264527 ENSG00000264630 ENSG00000264668 ENSG00000264772 ENSG00000265028 ENSG00000265758 ENSG00000266575 ENSG00000266929 ENSG00000267001 ENSG00000267036 ENSG00000267110 ENSG00000267140
ENSG00000267166 ENSG00000267261 ENSG00000267395 ENSG00000267604 ENSG00000267618 ENSG00000267676 ENSG00000267699 ENSG00000267750 ENSG00000267751 ENSG00000267852 ENSG00000267986 ENSG00000268061 ENSG00000268107 ENSG00000268186 ENSG00000268750 ENSG00000268790 ENSG00000268858 ENSG00000268870 ENSG00000268889 ENSG00000269019 ENSG00000269054 ENSG00000269095 ENSG00000269139 ENSG00000269476 ENSG00000269680
ENSG00000269749 ENSG00000269755 ENSG00000270008 ENSG00000270069 ENSG00000270299 ENSG00000270316 ENSG00000270344 ENSG00000270419 ENSG00000270504 ENSG00000270562 ENSG00000270604 ENSG00000270761 ENSG00000270775 ENSG00000270954 ENSG00000271002 ENSG00000271040 ENSG00000271049 ENSG00000271119 ENSG00000271284 ENSG00000271430 ENSG00000271495 ENSG00000271616 ENSG00000271853 ENSG00000271855 ENSG00000271918
ENSG00000272081 ENSG00000272086 ENSG00000272104 ENSG00000272172 ENSG00000272192 ENSG00000272259 ENSG00000272277 ENSG00000272459 ENSG00000272502 ENSG00000272524 ENSG00000272556 ENSG00000272617 ENSG00000272645 ENSG00000272662 ENSG00000272663 ENSG00000272677 ENSG00000272721 ENSG00000272853 ENSG00000272869 ENSG00000272888 ENSG00000272894 ENSG00000272896 ENSG00000272931 ENSG00000272933 ENSG00000272994
ENSG00000273004 ENSG00000273015 ENSG00000273106 ENSG00000273154 ENSG00000273155 ENSG00000273171 ENSG00000273217 ENSG00000273259 ENSG00000273272 ENSG00000273340 ENSG00000273345 ENSG00000273432 ENSG00000273654 ENSG00000273734 ENSG00000274086 ENSG00000274259 ENSG00000274322 ENSG00000274605 ENSG00000274874 ENSG00000274922 ENSG00000275161 ENSG00000275198 ENSG00000275294 ENSG00000275395 ENSG00000275437
ENSG00000275630 ENSG00000275646 ENSG00000275688 ENSG00000275944 ENSG00000275981 ENSG00000276087 ENSG00000276302 ENSG00000276386 ENSG00000276470 ENSG00000276892 ENSG00000277072 ENSG00000277108 ENSG00000277324 ENSG00000277413 ENSG00000277611 ENSG00000278013 ENSG00000278050 ENSG00000278077 ENSG00000278144 ENSG00000278953 ENSG00000279048 ENSG00000279086 ENSG00000279137 ENSG00000279140 ENSG00000279174
ENSG00000279212 ENSG00000279259 ENSG00000279306 ENSG00000279362 ENSG00000279397 ENSG00000279407 ENSG00000279488 ENSG00000279491 ENSG00000279539 ENSG00000279584 ENSG00000279613 ENSG00000279650 ENSG00000279663 ENSG00000279691 ENSG00000279692 ENSG00000279742 ENSG00000279744 ENSG00000279775 ENSG00000279799 ENSG00000279859 ENSG00000279886 ENSG00000279901 ENSG00000280057 ENSG00000280104 ENSG00000280129
ENSG00000280139 ENSG00000280151 ENSG00000280161 ENSG00000280194 ENSG00000280247 ENSG00000280302 ENSG00000280303 ENSG00000280331 ENSG00000280400 ENSG00000280440 ENSG00000280603 ENSG00000280607 ENSG00000280671 ENSG00000280734 ENSG00000280890 ENSG00000280987 ENSG00000281010 ENSG00000281162 ENSG00000281311 ENSG00000281501 ENSG00000282206 ENSG00000282278 ENSG00000282527 ENSG00000282804 ENSG00000282827
ENSG00000282836 ENSG00000283196 ENSG00000283245 ENSG00000283299 ENSG00000283352 ENSG00000283515 ENSG00000283580 ENSG00000283590 ENSG00000283619 ENTPD1-AS1 ENTPD3-AS1 ENTPD6 ENTPD8 EP300 EP300-AS1 EP400P1 EPAS1 EPB41L2 EPB41L4B EPB41L5 EPC1-AS1 EPCAM EPCIP-AS1 EPG5 EPHA2
EPHB4 EPHX2 EPM2A EPN1 EPN2-AS1 EPOR EPS15 EPS8L2 EPS8L3 ERAP2 ERBIN ERC1 ERCC1 ERCC5 ERCC6 ERG28 ERGIC1 ERI2 ERLEC1 ERLIN1 ERLIN2 ERN1 ERP29 ERRFI1 ERV3-1
ESCO2 ESF1 ESR2 ESRP2 ESYT2 ESYT3 ETF1 ETFA ETFBKMT ETFDH ETNK1 ETNK1-DT ETS2 ETV2 ETV4 ETV5 ETV6 EVA1A EVA1A-AS EVA1B EVI5 EVL EVPL EXD1 EXD2
EXD3 EXO5 EXOC1 EXOC2 EXOC3 EXOC3L4 EXOC4 EXOC7 EXOG EXOSC10 EXOSC3 EXOSC4 EXOSC5 EXOSC6 EXOSC8 EXT1 EXTL2 EXTL3 EZH1 F10 F2 F2RL1 F3 F7 F8
FAABTP FAAH FAAP24 FABP3 FABP5 FABP5P3 FADS1 FADS2 FAF1 FAF2 FAH FAHD1 FAIM FAM107B FAM110A FAM111B FAM117A FAM117B FAM131A FAM133B FAM135B FAM13B FAM151B FAM151B-DT FAM168B
FAM169A FAM174A FAM174A-DT FAM174B FAM174C FAM185A FAM186A FAM187A FAM193A FAM193B FAM199X FAM20B FAM21EP FAM220A FAM222A FAM222A-AS1 FAM227B FAM228B FAM234B FAM237A FAM247B FAM3A FAM3B FAM3C FAM43A
FAM47E FAM47E-STBD1 FAM76A FAM76B FAM78A FAM86B2 FAM86B3P FAM86JP FAM86KP FAM8A1 FAM91A1 FAN1 FANCA FANCB FANCD2 FANCE FANCI FANK1 FARP1 FARSA FASN FASTK FASTKD1 FASTKD2 FASTKD5
FAXDC2 FBF1 FBH1 FBLL1 FBLN1 FBLN7 FBXL12 FBXL14 FBXL17 FBXL19 FBXL2 FBXL20 FBXL5 FBXO10 FBXO11 FBXO15 FBXO2 FBXO21 FBXO25 FBXO3 FBXO31 FBXO32 FBXO34 FBXO34-AS1 FBXO38
FBXO4 FBXO42 FBXO43 FBXO44 FBXO46 FBXW2 FBXW4 FBXW7 FBXW8 FBXW9 FCGR2A FCGRT FCHO1 FCHO2 FCHSD2 FDFT1 FDX2 FDXACB1 FDXR FEN1 FER FER1L4 FERMT2 FGA FGD4
FGD6 FGFR1 FGFR4 FGG FGGY FGL1 FHIP1A FHIP1A-DT FHIT FHL1P1 FHL2 FIBP FIG4 FILIP1L FIP1L1 FIRRE FIRRM FITM2 FIZ1 FKBP14 FKBP15 FKBP1A FKBP2 FKBP3 FKBP4
FKBP7 FKRP FLAD1 FLCN FLNA FLOT1 FLT3LG FLVCR2 FLYWCH1 FLYWCH2 FMC1 FMC1-LUC7L2 FMNL3 FMO4 FMO5 FMR1 FMR1-AS1 FN1 FN3K FN3KRP FNBP1 FNBP1L FNDC3A FNDC3B FNIP1
FNIP2 FNTB FO704657.1 FOS FOSB FOSL1 FOSL2 FOXA1 FOXA2 FOXA3 FOXC1 FOXD1 FOXJ1 FOXJ3 FOXK1 FOXK2 FOXM1 FOXN2 FOXN3 FOXN3-AS1 FOXP1 FOXP4 FOXP4-AS1 FOXRED1 FOXRED2
FPGS FPR1 FRA10AC1 FRAT2 FRG1BP FRG1CP FRG1HP FRMD6 FRMD8 FRRS1 FRS3 FRY FSAF1 FSD1 FST FSTL3 FSTL5 FTCDNL1 FTH1 FTL FTO FUBP1 FUBP3 FUCA1 FUCA2
FUNDC2 FUOM FUT5 FUZ FXN FYTTD1 FZD5 FZD9 FZR1 G2E3 G3BP1 G6PC1 G6PC3 G6PD GAA GABARAP GABARAPL1 GABPA GABRE GADD45A GAK GAL3ST1 GALE GALK2 GALNS
GALNT10 GALNT2 GALNT4 GALT GAN GANAB GAPDH GARRE1 GARS1 GART GAS2 GAS2L3 GAS5 GATA4 GATAD1 GATAD2A GATB GBA1 GBA1LP GBA2 GBX2 GCAT GCC2-AS1 GCFC2 GCKR
GCLC GCLM GCN1 GCNT2 GCNT3 GCSH GDAP1 GDF15 GDF5 GDF9 GDI2 GDPD1 GEMIN4 GEMIN6 GEMIN7 GEN1 GET1 GET3 GET4 GFER GFI1 GFI1B GFM1 GFM2 GFOD3P
GFPT1 GGA2 GGA3 GGACT GGCT GGCTP1 GGNBP2 GGPS1 GGT1 GGT5 GGT6 GGT7 GHRL GID8 GIGYF2 GIHCG GIN1 GINS1 GINS2 GINS3 GIPC1 GIPC2 GIT1 GIT2 GK
GLA GLB1 GLCE GLDC GLE1 GLIS2-AS1 GLMN GLMP GLO1 GLOD4 GLRA1 GLRA2 GLRX3 GLRX5 GLS2 GLT8D2 GLTPD2 GLUD1 GLUD1P2 GLUD1P3 GLUL GLYCTK GLYR1 GM2A GMEB2
GMFB GMPPA GNA12 GNA13 GNAI2 GNAL GNAS GNB1L GNB2 GNE GNG4 GNL1 GNL3 GNL3L GNPAT GNPDA1 GNPDA2 GNPNAT1 GNPTG GNS GOLGA1 GOLGA2 GOLGA4-AS1 GOLGA5 GOLGA7B
GOLGA7B-DT GOLGA8A GOLGB1 GOLIM4 GOLPH3 GOLT1A GON7 GORASP1 GORASP2 GOT2 GPALPP1 GPAT3 GPATCH3 GPATCH4 GPCPD1 GPD1 GPHRA GPI GPN1 GPN3 GPR107 GPR108 GPR137C GPR146 GPR158
GPR160 GPR19 GPR3 GPR35 GPR6 GPRC5B GPRC5C GPRC5D-AS1 GPS1 GPS2 GPSM1 GPSM2 GPX1 GPX4 GRAMD1A GRAMD2B GRB7 GREB1 GRIA2 GRIN1 GRINA GRK3 GRK4 GRM1 GRM2
GRN GRSF1 GSAP GSDMD GSDME GSK3A GSN GSPT1 GSR GSTCD GSTO1 GSX1 GTF2A1 GTF2A1-AS1 GTF2A2 GTF2B GTF2F1 GTF2F2 GTF2H1 GTF2H3 GTF2H4 GTF2I GTF2IP4 GTF2IRD1P1 GTF3A
GTF3C1 GTF3C3 GTF3C5 GTPBP1 GTPBP2 GTPBP3 GTPBP4 GTPBP6 GUCD1 GUCY1A2 GUF1 GUSB GUSBP11 GUSBP2 GXYLT1 GYG1 GZF1 H1-0 H1-4 H1-9P H2AC14 H2AC17 H2AJ H2AX H2AZ1
H2AZ2 H2AZ2-DT H2BC14 H2BC17 H2BC18 H2BC5 H2BC8 H3-3B H3C10 H3C12 H3C13 H4C12 H4C16 H4C2 H4C4 H4C5 H4C8 H6PD HAAO HABP4 HACD3 HAGH HAGHL HAL HAO2
HAPSTR1 HASPIN HAUS1 HAUS2 HAUS6 HAUS8 HAX1 HBP1 HBS1L HBZP1 HCFC1R1 HCFC2 HCG15 HCG18 HCG20 HCG27 HCG9 HCN3 HDAC1 HDAC11 HDAC11-AS1 HDAC2 HDAC4 HDAC4-AS1 HDAC5
HDGF HDGFL2 HDLBP HEATR1 HEATR4 HECTD3 HECTD4 HEG1 HELB HELQ HELZ HEMK2 HERC2P2 HERC3 HERC5 HERPUD1 HERPUD2 HERPUD2-AS1 HES1 HES4 HES6 HEXA HEXA-AS1 HEXB HEXIM1
HGD HGFAC HGSNAT HHATL HHEX HIBADH HIBCH HID1 HIF1A HIF1AN HINFP HINT1 HINT2 HIP1 HIPK2 HIPK3 HIRA HISLA HIST1H3B HIVEP1 HIVEP2 HIVEP3 HK2 HK2-DT HLA-C
HLA-DMA HLA-E HLA-F-AS1 HLF HLTF HM13 HMCES HMGA1 HMGA2 HMGB1 HMGB2 HMGB3P22 HMGCL HMGCR HMGCS1 HMGN1 HMGN2 HMGN3 HMGN4 HMGXB3 HMMR HMOX1 HMOX2 HNF1A HNF1A-AS1
HNF1B HNF4A-AS1 HNF4G HNMT HNRNPA1 HNRNPA2B1 HNRNPAB HNRNPC HNRNPD HNRNPDL HNRNPF HNRNPH2 HNRNPH3 HNRNPL HNRNPLL HNRNPM HNRNPR HNRNPU HNRNPUL1 HOGA1 HOMER1 HOMER2 HOMER3 HOOK1 HOOK2
HOOK3 HOXB5 HOXC6 HOXC9 HP HPCAL1 HPN HPR HPS1 HPS3 HPS4 HPS5 HRAS HRH1 HRH3 HROB HS1BP3 HS1BP3-IT1 HS2ST1 HS3ST2 HS3ST3B1 HSBP1 HSCB HSD17B1-AS1 HSD17B11
HSD17B12 HSD17B14 HSD17B2 HSD17B6 HSD17B7 HSD17B8 HSDL1 HSF2 HSF2BP HSF4 HSP90AA1 HSP90AB1 HSP90B1 HSPA1B HSPA2 HSPA2-AS1 HSPA6 HSPA9 HSPB1 HSPBAP1 HSPD1 HSPE1 HSPE1-MOB4 HSPH1 HTR1A
HTR5A HTT HTT-AS HUS1 HVCN1 HYKK HYOU1 HYPK IBA57 IBA57-DT ICAM1 ICAM3 ICAM4-AS1 ICAM5 ICE1 ICE2 ID1 ID2 ID2-AS1 ID3 IDH1 IDH1-AS1 IDH2 IDH3B IDH3G
IDI1 IDNK IDUA IER2 IER3 IER5 IFI27 IFI30 IFIT3 IFNGR1 IFNLR1 IFRD1 IFRD2 IFT38 IFT54 IFT56 IFT81 IGF1R IGF2BP2 IGF2R IGHMBP2 IGLV1-47 IGSF10 IKBKG IKZF3
IKZF4 IL18R1 IL1R1 IL1RN IL23A IL32 IL34 IL40 IL4I1 IL5 IL6R IL9RP4 ILF3 ILF3-DT ILK ILKAP ILRUN ILRUN-AS1 IMP3 IMP4 IMPDH2 INAVA INCA1 ING1 ING3
INHBE INIP INKA2 INKA2-AS1 INO80 INO80B INO80B-WBP1 INO80C INPP5A INSR INSYN1 INTS1 INTS10 INTS12 INTS14 INTS4 INTS5 INTS6 INTS6-AS1 IP6K1 IP6K2 IPO11 IPO13 IPO4 IPO5
IPO7 IPO8 IPO9 IPO9-AS1 IQCB1 IQCH-AS1 IQCN IQGAP1 IQGAP2 IQGAP3 IQSEC1 IREB2 IRF1 IRF2 IRF2-DT IRF2BP1 IRF2BP2 IRF3 IRF9 IRS1 ISCA2 ISG15 ISG20 ISL2 ISLR2
ISOC2 IST1 ISY1 ISY1-RAB43 ITCH ITFG1 ITFG2-AS1 ITGA7 ITGA9 ITGA9-AS1 ITGAE ITGAL ITGAV ITGB1 ITGB1-DT ITGB3BP ITGB4 ITGB8 ITIH1 ITM2C ITPKA ITPR1 ITPR1-DT ITPR2 ITPR3
ITPRID2 ITSN1 IVD IVNS1ABP IWS1 JAG1 JAK3 JMJD4 JMJD6 JMJD7 JMJD7-PLA2G4B JOSD1 JPT2 JRKL JSRP1 JUNB KANK1 KANSL1 KANSL1-AS1 KANSL1L KANSL3 KARS1 KAT14 KAT5 KAT6A
KAT6B KAT7 KATNA1 KATNAL2 KATNBL1 KATNIP KAZALD1 KAZALD1-DT KBTBD11-OT1 KBTBD2 KBTBD4 KBTBD6 KBTBD6-DT KCNAB2 KCNB1 KCNC1 KCNC3 KCNC4 KCNC4-DT KCNH6 KCNIP2-AS1 KCNK12 KCNQ1OT1 KCNQ2 KCNS2
KCTD14 KCTD21-AS1 KCTD5 KCTD7 KCTD9 KDELR1 KDELR2 KDM1A KDM1B KDM2A KDM3A KDM3B KDM4B KDM4C KDM6B KDSR KHDC4 KHDRBS1 KHK KHNYN KHSRP KIAA0232 KIAA0513 KIAA0825 KIAA1143
KIAA1191 KIAA1217 KIAA1586 KIAA1671 KIAA1958 KICS2 KIDINS220 KIF13A KIF15 KIF16B KIF1B KIF20A KIF27 KIF2A KIFC1 KIFC2 KIFC3 KITLG KLB KLC2 KLC4 KLF10 KLF11 KLF13 KLF15
KLF16 KLF3 KLF6 KLHDC10 KLHDC2 KLHDC3 KLHDC4 KLHDC8B KLHL12 KLHL20 KLHL21 KLHL22 KLHL24 KLHL27 KLHL28 KLHL32 KLHL38 KLHL42 KLHL5 KLHL8 KLHL9 KLLN KLRG1 KMT2C KMT5B
KMT5C KNG1 KNL1 KPNA2 KPNA4 KPNA7 KPNB1 KPNB1-DT KPTN KRI1 KRT18 KRT36 KRT8 KRTAP10-4 KRTAP3-1 KRTAP5-7 KYAT1 KYNU L2HGDH L3MBTL1 LACC1 LACTB2 LACTB2-AS1 LAD1 LAMC3
LAMP1 LAMP2 LAMTOR1 LAMTOR2 LAMTOR3 LAMTOR4 LAMTOR5 LAMTOR5-AS1 LANCL1 LAP3 LAPTM4A LAPTM4B LARP1 LARP1B LARP4 LARP7 LATS1 LATS2 LCA5L LCDR LCK LCN15 LCORL LDAH LDB1
LDHA LDHBP1 LDLR LDLRAD4 LEAP2 LEF1 LEF1-AS1 LEMD3 LENG8 LENG8-AS1 LENG9 LEO1 LEPR LEPROT LETMD1 LFNG LGALS1 LGALS3BP LGALS8 LGALS8-AS1 LGALSL LGR4 LGR5 LGR6 LHFPL4
LHFPL5 LHX3 LHX6 LIAS LIG3 LIG4 LIMD1 LIMK1 LIMK2 LIMS1 LIMS2 LIN52 LIN54 LINC-PINT LINC00216 LINC00240 LINC00242 LINC00316 LINC00339 LINC00467 LINC00479 LINC00485 LINC00494 LINC00574 LINC00612
LINC00652 LINC00662 LINC00667 LINC00680 LINC00853 LINC00863 LINC00870 LINC00933 LINC00954 LINC00957 LINC01091 LINC01101 LINC01124 LINC01126 LINC01128 LINC01132 LINC01145 LINC01234 LINC01270 LINC01273 LINC01275 LINC01278 LINC01285 LINC01291 LINC01293
LINC01336 LINC01399 LINC01409 LINC01431 LINC01484 LINC01547 LINC01549 LINC01569 LINC01586 LINC01600 LINC01623 LINC01635 LINC01671 LINC01703 LINC01730 LINC01767 LINC01770 LINC01775 LINC01820 LINC01843 LINC01844 LINC01909 LINC01970 LINC02015 LINC02028
LINC02068 LINC02166 LINC02175 LINC02243 LINC02259 LINC02275 LINC02288 LINC02331 LINC02363 LINC02366 LINC02453 LINC02458 LINC02482 LINC02525 LINC02614 LINC02722 LINC02800 LINC02851 LINC02880 LINC02983 LINC02987 LINC03009 LINC03011 LINC03048 LINC03064
LINC03065 LINC03100 LINC03146 LINC03235 LIPT1 LITAF LITATS1 LLGL1 LLGL2 LLPH LLPH-DT LMAN1L LMBR1 LMBRD2 LMCD1 LMF2 LMNA LMNB1 LMNB1-DT LMNTD2 LMTK2 LNC-LBCS LNCATV LNCTAM34A LNPEP
LNPK LNX2 LOC100128362 LOC100130612 LOC100131496 LOC100288637 LOC100419318 LOC100420879 LOC100506235 LOC100507053 LOC100507250 LOC100652758 LOC100996437 LOC101927344 LOC101927702 LOC101928053 LOC101928565 LOC101929270 LOC101929408 LOC101929566 LOC101929609 LOC102723305 LOC102723324 LOC102724877 LOC105369187
LOC105369728 LOC105369885 LOC105370777 LOC105370921 LOC105371083 LOC105371240 LOC105371773 LOC105372705 LOC105372988 LOC105373418 LOC105374308 LOC105375992 LOC105376060 LOC105377329 LOC107984643 LOC107984851 LOC107984948 LOC107986277 LOC112267969 LOC124900217 LOC124900275 LOC124900322 LOC124900339 LOC124900399 LOC124900430
LOC124900476 LOC124901355 LOC124901405 LOC124902108 LOC124902769 LOC124903031 LOC124903629 LOC124904048 LOC124904154 LOC124904613 LOC124904642 LOC124904686 LOC124904695 LOC124905013 LOC124905119 LOC124906194 LOC124906712 LOC124907890 LOC124909425 LOC127814295 LOC284788 LOC388282 LOC441239 LOC642474 LOH12CR2
LONP1 LONP2 LONRF1 LONRF3 LOX LOXL4 LPAR6 LPCAT1 LPCAT4 LPGAT1-AS1 LPIN1 LPIN2 LPIN3 LPP LPXN LRBA LRCH3 LRIG1 LRIG3 LRIG3-DT LRMDA LRP12 LRP2BP LRP6 LRPAP1
LRPPRC LRR1 LRRC23 LRRC27 LRRC28 LRRC34 LRRC37A3 LRRC37B LRRC41 LRRC47 LRRC56 LRRC57 LRRC58 LRRC75B LRRC8A LRRC8D LRRCC1 LRSAM1 LRWD1 LSAMP LSG1 LSM1 LSM10 LSM11 LSM14A
LSM14B LSM4 LSM5 LSP1P4 LSR LSS LTAP1 LTB4R2 LTBP1 LTBP4 LTBR LTO1 LTV1 LUC7L LUC7L2 LUC7L3 LUCAT1 LURAP1L-AS1 LUZP1 LY6G5C LY6S-AS1 LYPLA2 LYPLAL1 LYPLAL1-DT LYRM1
LYSET LYSMD1 LYZ LZTFL1 LZTR1 M6PR MAB21L3 MAB21L4 MACF1 MACROH2A1 MACROH2A2 MAD1L1 MAD2L1 MAD2L1BP MAD2L2 MAEA MAF MAFA MAFG MAFK MAG MAGED1 MAGI1-IT1 MAGI2-AS3 MAGOH
MAGOH-DT MAHAC MAIP1 MAK16 MAL2 MALAT1 MALSU1 MALT1 MAML2 MAMSTR MAN1A1 MAN1A2 MAN1B1 MAN1B1-DT MAN2A2 MAN2B2 MANBA MANCR MANEA-DT MAP1LC3B MAP2K1 MAP2K2 MAP2K3 MAP2K7 MAP3K12
MAP3K13 MAP3K8 MAP4K1 MAP4K3 MAP4K3-DT MAP4K5 MAPDA MAPK1 MAPK11 MAPK13 MAPK3 MAPK6 MAPK6-DT MAPK8 MAPK8IP1 MAPK8IP2 MAPK8IP3 MAPKAP1 MAPKAPK5 MAPKAPK5-AS1 MAPKBP1 MAPRE2 MAPT MARCHF10 MARCHF2
MARCHF4 MARCHF6 MARCHF6-DT MARCHF7 MARCHF8 MARCOL MARK4 MARS1 MARVELD2 MASP1 MAST1 MAST2 MASTL MAT1A MATCAP2 MATR3 MAU2 MAX MAZ MBD1 MBD3 MBD4 MBD6 MBL2 MBNL1
MBNL3 MBTD1 MBTPS1 MBTPS2 MCAM MCAT MCC MCCC1 MCCC2 MCF2L MCFD2 MCL1 MCM2 MCM3 MCM3AP-AS1 MCM5 MCM6 MCM7 MCM8 MCM8-AS1 MCMBP MCOLN1 MCPH1 MCPH1-DT MCRIP1
MCRIP2 MCRS1 MCTP1 MCTS2 MCU MDC1 MDH1 MDH1B MDH2 MDM2 MDN1 MEA1 MEAF6 MED10 MED13 MED14 MED15 MED15P9 MED18 MED22 MED23 MED26 MED28 MED28-DT MED4
MED8 MEF2A MEGF9 MEIS1 MEIS2 MELK MEMO1 MEPCE MESD MEST METAP1 METAP1D METAP2 METTL1 METTL14 METTL14-DT METTL15 METTL16 METTL17 METTL18 METTL21A METTL23 METTL26 METTL2A METTL2B
METTL3 METTL5 METTL8 METTL9 MEX3C MEX3D MFF MFF-DT MFGE8 MFSD1 MFSD11 MFSD2A MFSD8 MGA MGAT1 MGAT2 MGAT4A MGAT4B MGAT5 MGRN1 MGST2 MHENCR MIA2 MIB1 MICA
MICAL3 MICB MICU1 MICU2 MID1IP1 MIDEAS MIDEAS-AS1 MIDN MIEF1 MIEN1 MIGA1 MIGA2 MILIP MIMS1 MIMT1 MINCR MINDY2 MINDY2-DT MIOS MIPEP MIPEPP3 MIR1224 MIR1245B MIR1302-3 MIR132
MIR153-1 MIR1538 MIR194-2HG MIR219A1 MIR22HG MIR3131 MIR3142HG MIR3176 MIR3178 MIR3180-4 MIR3180-5 MIR3189 MIR3196 MIR320A MIR34AHG MIR3649 MIR375 MIR378A MIR378D2HG MIR3912 MIR3913-1 MIR3928 MIR3976HG MIR4425 MIR4435-2HG
MIR4437 MIR4453HG MIR4458HG MIR4470 MIR4519 MIR4522 MIR4530 MIR4531 MIR4716 MIR4727 MIR4734 MIR4754 MIR5091 MIR5093 MIR548AL MIR548AQ MIR548AW MIR548H2 MIR549A MIR5588 MIR5696 MIR5707 MIR5708 MIR6081 MIR638
MIR6508 MIR6790 MIR6821 MIR7-3 MIR7-3HG MIR759 MIR762HG MIR7850 MIR7973-1 MIR9-3HG MIR924HG MIR933 MIRLET7I MIRLET7IHG MIS12 MITD1 MIX23 MKRN1 MKS1 MLH3 MLLT1 MLLT10 MLLT3 MLPH MLX
MLXIPL MLYCD MMAB MMP11 MMP15 MMP17 MMUT MNAT1 MNT MOAP1 MOB1B MOB4 MOCS3 MOGAT1 MOGAT3 MON1B MORC2 MORC3 MORF4L1 MORF4L2 MORN1 MOSPD2 MOV10 MPC2 MPDZ
MPG MPHOSPH9 MPI MPLKIP MPND MPST MPV17 MRFAP1 MRFAP1L2 MRM3 MRNIP MRNIP-DT MRO MROH1 MRPL12 MRPL14 MRPL16 MRPL17 MRPL2 MRPL20 MRPL20-AS1 MRPL21 MRPL27 MRPL3 MRPL30
MRPL32 MRPL33 MRPL35 MRPL36 MRPL38 MRPL39 MRPL40 MRPL41 MRPL42 MRPL44 MRPL45 MRPL46 MRPL47 MRPL48 MRPL51 MRPL52 MRPL55 MRPL58 MRPL9 MRPS10 MRPS11 MRPS12 MRPS14 MRPS15 MRPS16
MRPS17 MRPS18B MRPS18C MRPS2 MRPS21 MRPS23 MRPS25 MRPS28 MRPS31P5 MRPS33 MRPS7 MRRF MRTO4 MS4A15 MSANTD2 MSANTD2-AS1 MSANTD3 MSH5 MSH5-SAPCD1 MSH6 MSL2 MSMP MSRA MSRB2 MST1
MSTO1 MSX1 MT1X MTCH1 MTCH2 MTCO3P12 MTCO3P47 MTDH MTERF1 MTERF3 MTERF4 MTF2 MTFMT MTFR1 MTG1 MTHFD1 MTHFD1L MTHFD2 MTHFR MTHFS MTIF2 MTLN MTM1 MTMR12 MTMR14
MTMR4 MTOR MTREX MTRF1L MTRFR MTSS2 MTUS1 MTUS1-DT MTX2 MTX3 MUC12-AS1 MUS81 MUTYH MVB12A MVB12B MVK MVP MXI1 MYBBP1A MYBL1 MYBL2 MYBPC1 MYD88 MYDGF MYH7B
MYL12-AS1 MYL12B MYL6 MYL6B MYLIP MYO15B MYO18A MYO1A MYO1B MYO1B-AS1 MYO1C MYO5C MYO9A MYO9B MYOCOS MYOM1 MYOM3 MYORG MYSM1 MZT1 MZT2A MZT2B N4BP2 N4BP2L1 NAA20
NAA50 NAB2 NABP1 NABP2 NACA NADK2 NAE1 NAGA NAGK NAGLU NAGPA NAGS NAMPT NAMPT-AS1 NANOS1 NANP NANS NAP1L1 NAPA NAPB NARF NARF-AS2 NARS1 NAT10 NAT9
NBEAL2 NBPF12 NBPF25P NBR2 NCAPD2 NCAPG NCAPG2 NCAPH2 NCBP2 NCBP2AS2 NCK1 NCK1-DT NCKAP1 NCKAP5L NCLN NCOA3 NCOA4 NCOA6 NCR3LG1 NCSTN NDC1 NDEL1 NDFIP2 NDFIP2-AS1 NDOR1
NDST1 NDUFA10 NDUFA12 NDUFA13 NDUFA7 NDUFAB1 NDUFAF1 NDUFAF5 NDUFAF6 NDUFAF7 NDUFB10 NDUFB5 NDUFB9 NDUFC2 NDUFC2-KCTD14 NDUFS1 NDUFS2 NDUFS3 NDUFS7 NDUFV1 NDUFV1-DT NDUFV2-AS1 NDUFV3 NEAT1 NECAB3
NECAP2 NECTIN1 NECTIN2 NECTIN3 NEDD4 NEDD4L NEK1 NEK3 NEK4 NEK9 NELFA NELFCD NEMF NEMP1 NET1 NEU1 NEU3 NEU4 NEURL2 NEURL3 NEURL4 NEUROD4 NF2 NFAT5 NFATC2
NFATC3 NFE2L1 NFE2L2 NFIA NFIB NFKB2 NFKBIA NFKBIE NFKBIL1 NFKBIZ NFRKB NFS1 NFU1 NFX1 NFYB NFYC NGEF NGLY1 NHEJ1 NHERF1 NHLRC1 NHLRC3 NHSL1 NIBAN2 NIBAN3
NID1 NIF3L1 NINJ1 NIP7 NIPAL1 NIPSNAP2 NISCH NIT1 NKAIN1 NKAIN4 NKAPP1 NKD1 NKIRAS2 NKTR NKX2-1 NKX6-3 NLE1 NLGN2 NLN NLRC4 NLRC5 NMBR NME1 NME1-NME2 NME4
NME6 NMRAL1 NMT1 NOA1 NOAZFP NOC2L NOC3L NOC4L NOCT NOD2 NOL10 NOL11 NOL12 NOL3 NOL7 NOL8 NOLC1 NOM1 NOMO2 NOMO3 NONO NOP10 NOP14 NOP58 NORAD
NOS1AP NOS3 NOTCH2NLA NOTUM NOXA1 NPAT NPC1 NPC2 NPDC1 NPHP3 NPHP3-ACAD11 NPHP3-AS1 NPLOC4 NPM1 NPM2 NPPA-AS1 NPPB NPRL2 NPRL3 NPTN NPW NR0B2 NR1D1 NR1D2 NR1H3
NR2F2 NR2F6 NR3C1 NR4A1 NR4A2 NR5A1 NR6A1 NRAS NRAV NRBF2 NRDE2 NREP NRF1 NRIP1 NRIP3 NRL NRP1 NRSN2 NRSN2-AS1 NSA2 NSD3 NSDHL NSFL1C NSG2 NSL1
NSMAF NSMCE2 NSMCE3 NSMCE4A NSMF NSUN4 NSUN5 NSUN6 NT5C NT5DC1 NT5DC3 NT5DC4 NT5E NT5M NTAN1 NTAQ1 NTHL1 NUB1 NUBPL NUCB1 NUDC NUDCD2 NUDCD3 NUDT16 NUDT16-DT
NUDT3 NUDT5 NUDT7 NUDT9 NUF2 NUFIP1 NUFIP2 NUP107 NUP133 NUP188 NUP205 NUP214 NUP37 NUP43 NUP50 NUP50-DT NUP58 NUPR1 NUS1 NUTM1 NUTM2A-AS1 NUTM2B-AS1 NXF1 NXN NXPE2
NXPE3 NXPH1 NXT2 NYAP1 OAS1 OAT OAZ1 OAZ3 OBSL1 ODAD3 ODAD4 ODC1 OGA OGDHL OGFR OGFR-AS1 OGG1 OGT OLFM1 OLFM3 OLMALINC ONECUT1 OPA1 OPLAH OPRL1

Factor: TFE3 (transcription factor binding to IGHM enhancer 3)
